Organism: Homo sapiens
Source: Human Phenotype Ontology gene annotations

Genes with this phenotype in their diseases (2):
- LTBP3 (latent transforming growth factor beta binding protein 3): brachyolmia-amelogenesis imperfecta syndrome (OMIM:601216)
- MAP3K7 (mitogen-activated protein kinase kinase kinase 7): cardiospondylocarpofacial syndrome (OMIM:157800, 1/1)

Phenotype: Herniation of intervertebral nuclei
The presence of one or more herniated nucleus pulposus of intervertebral disk.
Identifier: HP:0008441
Synonyms: Herniated intervertebral nuclei
Parent terms: is a Abnormal intervertebral disk morphology
